Organism: Homo sapiens
Source: miEAA, GO Annotations indirect mature

microRNAs (452):
hsa-let-7b-5p, hsa-let-7c-5p, hsa-miR-1-3p, hsa-miR-101-3p, hsa-miR-101-5p, hsa-miR-105-5p, hsa-miR-106a-5p, hsa-miR-1207-5p, hsa-miR-122-5p, hsa-miR-1224-3p, hsa-miR-1231, hsa-miR-1234-3p, hsa-miR-124-3p, hsa-miR-1247-3p, hsa-miR-1247-5p, hsa-miR-1257, hsa-miR-125a-3p, hsa-miR-125b-5p, hsa-miR-1266-5p, hsa-miR-1269a, hsa-miR-127-5p, hsa-miR-1273h-5p, hsa-miR-1277-5p, hsa-miR-1279, hsa-miR-128-3p,
hsa-miR-129-5p, hsa-miR-1306-5p, hsa-miR-130a-3p, hsa-miR-130b-5p, hsa-miR-132-3p, hsa-miR-1321, hsa-miR-1323, hsa-miR-1343-3p, hsa-miR-136-3p, hsa-miR-136-5p, hsa-miR-138-5p, hsa-miR-140-5p, hsa-miR-142-3p, hsa-miR-143-3p, hsa-miR-145-5p, hsa-miR-1470, hsa-miR-148a-3p, hsa-miR-148a-5p, hsa-miR-148b-3p, hsa-miR-149-3p, hsa-miR-150-5p, hsa-miR-152-3p, hsa-miR-154-3p, hsa-miR-155-5p, hsa-miR-15a-5p,
hsa-miR-15b-5p, hsa-miR-16-5p, hsa-miR-17-3p, hsa-miR-17-5p, hsa-miR-181a-5p, hsa-miR-185-5p, hsa-miR-186-3p, hsa-miR-186-5p, hsa-miR-188-5p, hsa-miR-1909-3p, hsa-miR-190a-3p, hsa-miR-1910-3p, hsa-miR-192-3p, hsa-miR-193b-3p, hsa-miR-194-5p, hsa-miR-195-5p, hsa-miR-197-5p, hsa-miR-1976, hsa-miR-199a-3p, hsa-miR-199a-5p, hsa-miR-19a-3p, hsa-miR-19b-1-5p, hsa-miR-19b-3p, hsa-miR-200b-3p, hsa-miR-200c-3p,
hsa-miR-202-3p, hsa-miR-203a-3p, hsa-miR-203b-3p, hsa-miR-204-5p, hsa-miR-206, hsa-miR-208a-3p, hsa-miR-20a-5p, hsa-miR-21-5p, hsa-miR-211-5p, hsa-miR-214-5p, hsa-miR-216a-3p, hsa-miR-216a-5p, hsa-miR-218-5p, hsa-miR-223-5p, hsa-miR-2277-3p, hsa-miR-24-3p, hsa-miR-2467-3p, hsa-miR-25-3p, hsa-miR-26b-5p, hsa-miR-2861, hsa-miR-297, hsa-miR-29b-3p, hsa-miR-301b-3p, hsa-miR-302b-5p, hsa-miR-302d-5p,
hsa-miR-302f, hsa-miR-3065-5p, hsa-miR-30a-5p, hsa-miR-30b-3p, hsa-miR-30c-1-3p, hsa-miR-30c-2-3p, hsa-miR-31-5p, hsa-miR-3121-5p, hsa-miR-3122, hsa-miR-3127-3p, hsa-miR-3127-5p, hsa-miR-3132, hsa-miR-3133, hsa-miR-3136-5p, hsa-miR-3145-3p, hsa-miR-3147, hsa-miR-3148, hsa-miR-3154, hsa-miR-3161, hsa-miR-3162-3p, hsa-miR-3175, hsa-miR-3179, hsa-miR-3192-5p, hsa-miR-3194-3p, hsa-miR-3195,
hsa-miR-32-5p, hsa-miR-3202, hsa-miR-320a-3p, hsa-miR-324-5p, hsa-miR-328-3p, hsa-miR-328-5p, hsa-miR-329-3p, hsa-miR-330-3p, hsa-miR-335-5p, hsa-miR-338-5p, hsa-miR-339-5p, hsa-miR-34a-5p, hsa-miR-3529-3p, hsa-miR-3529-5p, hsa-miR-361-3p, hsa-miR-3613-3p, hsa-miR-362-3p, hsa-miR-3620-3p, hsa-miR-363-3p, hsa-miR-3658, hsa-miR-3667-3p, hsa-miR-367-3p, hsa-miR-3681-3p, hsa-miR-3689a-3p, hsa-miR-3689b-3p,
hsa-miR-3689c, hsa-miR-3714, hsa-miR-373-3p, hsa-miR-374a-3p, hsa-miR-374a-5p, hsa-miR-376a-3p, hsa-miR-376b-3p, hsa-miR-377-3p, hsa-miR-378a-5p, hsa-miR-379-5p, hsa-miR-3908, hsa-miR-3909, hsa-miR-3910, hsa-miR-3913-5p, hsa-miR-3914, hsa-miR-3918, hsa-miR-3919, hsa-miR-3924, hsa-miR-3926, hsa-miR-3934-3p, hsa-miR-3934-5p, hsa-miR-3960, hsa-miR-412-3p, hsa-miR-424-5p, hsa-miR-4257,
hsa-miR-4263, hsa-miR-4270, hsa-miR-4271, hsa-miR-4278, hsa-miR-4284, hsa-miR-4287, hsa-miR-4288, hsa-miR-429, hsa-miR-4292, hsa-miR-4300, hsa-miR-4306, hsa-miR-4310, hsa-miR-4324, hsa-miR-4325, hsa-miR-4329, hsa-miR-4421, hsa-miR-4425, hsa-miR-4428, hsa-miR-4434, hsa-miR-4439, hsa-miR-4441, hsa-miR-4447, hsa-miR-4462, hsa-miR-4467, hsa-miR-4469,
hsa-miR-4472, hsa-miR-4501, hsa-miR-4509, hsa-miR-450a-1-3p, hsa-miR-450b-5p, hsa-miR-4510, hsa-miR-4512, hsa-miR-4514, hsa-miR-4516, hsa-miR-4517, hsa-miR-4518, hsa-miR-451a, hsa-miR-452-3p, hsa-miR-4524a-3p, hsa-miR-4524b-3p, hsa-miR-4635, hsa-miR-4639-3p, hsa-miR-4642, hsa-miR-4644, hsa-miR-4645-5p, hsa-miR-4667-3p, hsa-miR-4668-5p, hsa-miR-4673, hsa-miR-4680-5p, hsa-miR-4685-3p,
hsa-miR-4688, hsa-miR-4690-3p, hsa-miR-4691-5p, hsa-miR-4692, hsa-miR-4695-5p, hsa-miR-4696, hsa-miR-4699-3p, hsa-miR-4704-3p, hsa-miR-4704-5p, hsa-miR-4706, hsa-miR-4723-5p, hsa-miR-4725-3p, hsa-miR-4728-5p, hsa-miR-4739, hsa-miR-4744, hsa-miR-4747-5p, hsa-miR-4749-5p, hsa-miR-4753-3p, hsa-miR-4756-3p, hsa-miR-4756-5p, hsa-miR-4763-3p, hsa-miR-4766-5p, hsa-miR-4776-3p, hsa-miR-4781-5p, hsa-miR-4783-5p,
hsa-miR-4786-5p, hsa-miR-4787-5p, hsa-miR-4793-5p, hsa-miR-4802-3p, hsa-miR-484, hsa-miR-486-3p, hsa-miR-487a-3p, hsa-miR-493-5p, hsa-miR-495-3p, hsa-miR-497-5p, hsa-miR-499a-5p, hsa-miR-5011-5p, hsa-miR-504-5p, hsa-miR-506-3p, hsa-miR-5088-3p, hsa-miR-5094, hsa-miR-511-3p, hsa-miR-515-5p, hsa-miR-516a-3p, hsa-miR-5192, hsa-miR-5193, hsa-miR-5196-3p, hsa-miR-5196-5p, hsa-miR-519e-5p, hsa-miR-520a-3p,
hsa-miR-520c-3p, hsa-miR-520f-5p, hsa-miR-524-5p, hsa-miR-541-3p, hsa-miR-548a-5p, hsa-miR-548ab, hsa-miR-548ad-5p, hsa-miR-548ae-5p, hsa-miR-548ak, hsa-miR-548am-5p, hsa-miR-548ap-5p, hsa-miR-548aq-5p, hsa-miR-548ar-5p, hsa-miR-548as-5p, hsa-miR-548au-5p, hsa-miR-548ay-5p, hsa-miR-548b-5p, hsa-miR-548bb-5p, hsa-miR-548c-5p, hsa-miR-548d-5p, hsa-miR-548h-5p, hsa-miR-548i, hsa-miR-548j-5p, hsa-miR-548l, hsa-miR-548n,
hsa-miR-548o-3p, hsa-miR-548o-5p, hsa-miR-548s, hsa-miR-548w, hsa-miR-548y, hsa-miR-552-5p, hsa-miR-555, hsa-miR-5579-5p, hsa-miR-5580-3p, hsa-miR-5583-3p, hsa-miR-5585-3p, hsa-miR-559, hsa-miR-5591-5p, hsa-miR-562, hsa-miR-567, hsa-miR-5685, hsa-miR-5688, hsa-miR-5691, hsa-miR-5696, hsa-miR-5698, hsa-miR-5699-3p, hsa-miR-5703, hsa-miR-574-5p, hsa-miR-576-5p, hsa-miR-579-3p,
hsa-miR-590-5p, hsa-miR-592, hsa-miR-597-5p, hsa-miR-599, hsa-miR-605-5p, hsa-miR-608, hsa-miR-6083, hsa-miR-6085, hsa-miR-6090, hsa-miR-6127, hsa-miR-6129, hsa-miR-613, hsa-miR-6130, hsa-miR-6132, hsa-miR-6133, hsa-miR-615-3p, hsa-miR-632, hsa-miR-640, hsa-miR-6507-3p, hsa-miR-6507-5p, hsa-miR-651-3p, hsa-miR-6511a-5p, hsa-miR-6513-5p, hsa-miR-6515-3p, hsa-miR-652-5p,
hsa-miR-654-5p, hsa-miR-656-3p, hsa-miR-664b-3p, hsa-miR-6716-5p, hsa-miR-6721-5p, hsa-miR-6722-3p, hsa-miR-6726-5p, hsa-miR-6730-3p, hsa-miR-6731-5p, hsa-miR-6734-3p, hsa-miR-6735-3p, hsa-miR-6742-3p, hsa-miR-6743-5p, hsa-miR-6746-5p, hsa-miR-6748-5p, hsa-miR-6749-3p, hsa-miR-6754-5p, hsa-miR-6755-5p, hsa-miR-6756-3p, hsa-miR-6758-5p, hsa-miR-6759-5p, hsa-miR-6760-5p, hsa-miR-6769a-5p, hsa-miR-6769b-5p, hsa-miR-6770-3p,
hsa-miR-6770-5p, hsa-miR-6777-3p, hsa-miR-6778-3p, hsa-miR-6779-5p, hsa-miR-6780a-5p, hsa-miR-6780b-5p, hsa-miR-6783-3p, hsa-miR-6784-3p, hsa-miR-6785-5p, hsa-miR-6788-5p, hsa-miR-6789-5p, hsa-miR-6790-3p, hsa-miR-6791-5p, hsa-miR-6792-3p, hsa-miR-6793-5p, hsa-miR-6795-5p, hsa-miR-6805-3p, hsa-miR-6813-5p, hsa-miR-6820-5p, hsa-miR-6821-3p, hsa-miR-6824-5p, hsa-miR-6826-3p, hsa-miR-6827-5p, hsa-miR-6832-3p, hsa-miR-6836-5p,
hsa-miR-6838-5p, hsa-miR-6847-5p, hsa-miR-6849-3p, hsa-miR-6852-3p, hsa-miR-6852-5p, hsa-miR-6854-5p, hsa-miR-6856-5p, hsa-miR-6862-3p, hsa-miR-6865-3p, hsa-miR-6866-3p, hsa-miR-6867-5p, hsa-miR-6870-5p, hsa-miR-6873-5p, hsa-miR-6878-5p, hsa-miR-6883-5p, hsa-miR-6884-3p, hsa-miR-6885-5p, hsa-miR-6887-5p, hsa-miR-7-1-3p, hsa-miR-7-2-3p, hsa-miR-708-5p, hsa-miR-7106-5p, hsa-miR-7107-5p, hsa-miR-7109-5p, hsa-miR-7111-5p,
hsa-miR-7157-5p, hsa-miR-7158-3p, hsa-miR-744-5p, hsa-miR-764, hsa-miR-765, hsa-miR-767-3p, hsa-miR-769-5p, hsa-miR-7703, hsa-miR-7705, hsa-miR-8065, hsa-miR-8072, hsa-miR-8084, hsa-miR-8085, hsa-miR-8485, hsa-miR-887-5p, hsa-miR-888-3p, hsa-miR-9-5p, hsa-miR-920, hsa-miR-92a-2-5p, hsa-miR-92a-3p, hsa-miR-92b-3p, hsa-miR-93-5p, hsa-miR-933, hsa-miR-939-3p, hsa-miR-942-3p,
hsa-miR-943, hsa-miR-96-5p

microRNA set: cartilage development (GO:0051216)
